UMP kinase activity
Xenopus laevis, Gene Ontology annotations

Catalysis of the reaction: ATP + UMP = ADP + UDP.

Identifier: GO:0033862
Parent terms: is a nucleoside monophosphate kinase activity
Aspect: molecular function
Evidence codes: IEA electronic annotation

Genes annotated directly (2):
- cmpk1.S (cytidine monophosphate (UMP-CMP) kinase 1, cytosolic S homeolog): enables, IEA
- cmpk1.L (cytidine monophosphate (UMP-CMP) kinase 1, cytosolic L homeolog): enables, IEA
